Disease: mitochondrial DNA depletion syndrome 4a
Species: Homo sapiens
Database: GenCC gene-disease validity submissions
Identifier: MONDO:0008758

Genes (1):
- POLG (DNA polymerase gamma, catalytic subunit): definitive (autosomal recessive, Ambry Genetics); strong (autosomal recessive, Labcorp Genetics (formerly Invitae)) PMID:15164064 PMID:15351195; strong (autosomal recessive, Laboratory for Molecular Medicine); supportive (autosomal recessive, Orphanet) PMID:22000311 PMID:22237560; 2 more
